NOTCH3
Homo sapiens, miEAA, miRTarBase mature

microRNAs (9):
- hsa-miR-206
- hsa-miR-484
- hsa-miR-512-5p
- hsa-miR-1-3p
- hsa-miR-150-5p
- hsa-miR-335-5p
- hsa-miR-491-5p
- hsa-miR-483-5p
- hsa-miR-136-3p
